Organism: Mus musculus
Source: Enrichr library Tabula Muris
Set type: marker genes of a cell type
Resource: https://tabula-muris.ds.czbiohub.org/

Genes (78):
- Ccr9 (C-C motif chemokine receptor 9)
- Adam11 (a disintegrin and metallopeptidase domain 11)
- Ahnak (AHNAK nucleoprotein)
- Apba1 (amyloid beta precursor protein binding family A member 1)
- Atp1b1 (ATPase, Na+/K+ transporting, beta 1 polypeptide)
- Atp2a1 (ATPase, Ca++ transporting, cardiac muscle, fast twitch 1)
- Bst2 (bone marrow stromal cell antigen 2)
- Card11 (caspase recruitment domain family, member 11)
- Ccnd1 (cyclin D1)
- Ccr5 (C-C motif chemokine receptor 5)
- Cd300c (CD300C molecule)
- Cd4 (CD4 antigen)
- Cd68 (CD68 antigen)
- Cd7 (CD7 antigen)
- Cdh1 (cadherin 1)
- Cdh5 (cadherin 5)
- Chdh (choline dehydrogenase)
- Clec10a (C-type lectin domain family 10, member A)
- Clec9a (C-type lectin domain family 9, member a)
- Cox6a2 (cytochrome c oxidase subunit 6A2)
- Ctnnd2 (catenin delta 2)
- Ctsl (cathepsin L)
- Ddr1 (discoidin domain receptor family, member 1)
- Eepd1 (endonuclease/exonuclease/phosphatase family domain containing 1)
- Epha2 (Eph receptor A2)
- Fbxl13 (F-box and leucine-rich repeat protein 13)
- Foxr1 (forkhead box R1)
- Fyn (Fyn proto-oncogene, Src family tyrosine kinase)
- Grm8 (glutamate receptor, metabotropic 8)
- Havcr1 (hepatitis A virus cellular receptor 1)
- Hivep3 (human immunodeficiency virus type I enhancer binding protein 3)
- Hs3st1 (heparan sulfate (glucosamine) 3-O-sulfotransferase 1)
- Irf8 (interferon regulatory factor 8)
- Itgad (integrin, alpha D)
- Itgax (integrin alpha X)
- Klk1 (kallikrein 1)
- Klrd1 (killer cell lectin-like receptor, subfamily D, member 1)
- Kmo (kynurenine 3-monooxygenase)
- Lag3 (lymphocyte-activation gene 3)
- Lair1 (leukocyte-associated Ig-like receptor 1)
- Lefty1 (left right determination factor 1)
- Lifr (LIF receptor alpha)
- Lrp8 (low density lipoprotein receptor-related protein 8, apolipoprotein e receptor)
- Mctp2 (multiple C2 domains, transmembrane 2)
- Mpeg1 (macrophage expressed gene 1)
- Nrxn2 (neurexin II)
- Nucb2 (nucleobindin 2)
- Obscn (obscurin, cytoskeletal calmodulin and titin-interacting RhoGEF)
- Pacsin1 (protein kinase C and casein kinase substrate in neurons 1)
- Paqr5 (progestin and adipoQ receptor family member V)
- Pdzd4 (PDZ domain containing 4)
- Pld4 (phospholipase D family member 4)
- Plekhm3 (pleckstrin homology and RUN domain containing M3)
- Pltp (phospholipid transfer protein)
- Ppfia4 (protein tyrosine phosphatase, receptor type, f polypeptide (PTPRF), interacting protein (liprin), alpha 4)
- Prkca (protein kinase C, alpha)
- Ptms (parathymosin)
- Ptprf (protein tyrosine phosphatase receptor type F)
- Ptprs (protein tyrosine phosphatase receptor type S)
- Rnase6 (ribonuclease, RNase A family, 6)
- Rnd3 (Rho family GTPase 3)
- Rpgrip1 (retinitis pigmentosa GTPase regulator interacting protein 1)
- Rtn4rl1 (reticulon 4 receptor-like 1)
- Runx2 (runt related transcription factor 2)
- Sh3bgr (SH3-binding domain glutamic acid-rich protein)
- Slamf9 (SLAM family member 9)
- Slc41a2 (solute carrier family 41, member 2)
- Srgap3 (SLIT-ROBO Rho GTPase activating protein 3)
- Tbc1d8 (TBC1 domain family, member 8)
- Tcf4 (transcription factor 4)
- Tex2 (testis expressed gene 2)
- Tlr7 (toll-like receptor 7)
- Tmem221 (transmembrane protein 221)
- Tmem229b (transmembrane protein 229B)
- Upb1 (ureidopropionase, beta)
- Xkrx (XK related, X-linked)
- Zc3h12c (zinc finger CCCH type containing 12C)
- Zdhhc14 (zinc finger, DHHC domain containing 14)

Gene set: Fraction A Pre Pro B Cell Marrow CL:0002045
